# Creb5

Organism: Mus musculus (genes given as human orthologs)
Source: Harmonizome dataset JASPAR Predicted Mouse Transcription Factor Targets 2025
Set type: transcription factor
Association: target gene-transcription factor associations predicted using known transcription factor binding site motifs
Measurement: association by computational motif search

cAMP responsive element binding protein 5. The product of this gene belongs to the CRE (cAMP response element)-binding protein family. Members of this family contain zinc-finger and bZIP DNA-binding domains. The encoded protein specifically binds to CRE as a homodimer or a heterodimer with c-Jun or CRE-BP1, and functions as a CRE-dependent trans-activator. Alternatively spliced transcript variants encoding different isoforms have been identified. [provided by RefSeq, Jul 2008] (NCBI Entrez Gene Database, 9586)

Genes (938):
SPIN2B, DEFA6, VN1R5, PRAMEF7, ALYREF, PRL, OR5P2, ZNF34, H2AL3, ASMT, OR5B3, FBXW12, SLC22A9, OR8K3, CSTA, RBMY1D, CWC22, MSANTD5, RDH16, H2BC13, OR4C15, SULT2A1, OR10A3, HSD3B1, IFNA7,
OAS1, OR2AG2, SYCP3, SERPINB9, CLDN34, OR4A16, ZNF429, OR4X2, SERPINB3, GZMB, ZNF845, MAGEA10, OR2T5, SERPINA3, OR8G5, SENP2, VN1R4, OR4B1, OR14C36, MAGEB5, CYP3A5, MRGPRX1, MS4A6A, OR8H3, GSTM1,
KRTAP4-3, PCDHB5, SSX4B, LOC107987479, DEFB132, OR2A1, OR52N2, CD200R1, CS, OR7E24, PRR23B, IL17F, ADAM20, OR4C11, TSSK1B, GSDMA, CCL27, AIFM2, OR10G3, OR7A17, TEX13D, SYSRN, TCL1B, SEMG2, NLRP4,
PRSS2, DMTF1, OR8A1, TAS2R14, NLGN4Y, NDUFA10, CSF2RA, CCDC62, FAM9B, HECA, CHGA, DCUN1D1, SPAM1, H3C7, NOL8, CCDC124, NAT8, AKR1B10, SAXO1, TIE1, GBP6, NDUFA5, HABP4, OR6C6, GGA1,
OR4C46, PCDHB4, H2BC1, NUDT18, RNASEH1, OR4K15, OR8B3, H2AP, ALLC, SLC4A10, OTOGL, OR14A2, CEP295NL, OR10Q1, TAS2R10, SPATA31F1, ARPC1B, H2AB2, LILRB5, KLK1, PCDHA9, SIRPB1, ZNF724, PKN1, IFIT3,
TMEM147, VPS37B, MPZL3, PLCZ1, H2AC4, BRAF, MTERF1, TTLL1, TNFRSF10D, MMAB, MVK, EXOSC6, ZNF367, C2CD2, ZBTB21, COA7, GARIN1B, UBE2B, MYNN, ADCYAP1, DCPS, CREBZF, NAPSA, OR4D10, S100A9,
FAN1, ACOT1, ZNF519, ZNF780A, FAM170B, OGDH, RNASE3, UXT, SRRD, HPS4, SERPINB2, ADGRF4, PCNA, KLRC1, RBM28, MAGOHB, NLRX1, THOC2, CCR1, FAM76B, ASB15, MIURF, ANXA13, ZNF143, ACOT9,
TAC4, SIAH1, AHCY, DHX8, SELENOP, OR51B6, TMEM38A, OPA3, ZDHHC19, TCEAL6, SERPINA1, PADI1, CSTF2, ZNF775, HOXD1, FBF1, SULT6B1, CHIA, IL6, POU2AF1, NOX4, CENPA, UBE2S, SLC38A6, TRMT5,
POTEA, OR2T1, EIF4A3, OR2H1, ARHGDIG, RCHY1, PRKD2, SYT13, ZNF892, BPNT1, OR1N1, OR10A2, TSLP, RRAGA, PRDX5, UBALD2, OR9K2, SEC61G, PPP1R35, OR2AJ1, CARNMT1, SNN, ASB17, RNFT1, VPREB1,
DLC1, OR2F2, SRFBP1, TNIP2, PHF7, MAGI1, NPVF, PCDHGA5, GPC1, RBM7, IFI44L, PRSS54, NDUFA9, OR5H15, USPL1, IL1R2, VWA7, IL31RA, PRKCSH, PLSCR1, STK36, RNF25, LRRC18, OR7G2, KRTAP4-5,
OR2A14, HOXB7, KLRB1, OR5D18, SNU13, OR5AL1, CLCA4, ZNF747, GPHB5, IL22RA1, RING1, KHDC1L, SLC22A5, FDFT1, CRISP3, EPB42, SEPSECS, APOL3, FXYD2, CABP5, ICAM1, OR10AD1, ICAM4, THOC7, SLC9A1,
NUPR1, TMC1, OR8G3, TECTA, CDH15, CLEC2D, LARP7, NUP133, PMAIP1, ATP6V0C, DUSP8, JUND, LMBRD1, MAPK1IP1L, MTURN, MAP1LC3A, RBM3, PDHA2, RGS3, PLK2, DAPK3, TMEM198, RNASE10, PLPP6, PDPR,
NEDD1, ZC3H4, NDUFA11, POLR1H, KLHL12, ZNG1F, PNMA8C, CDNF, GPAA1, SNRPA, ANAPC10, ABCE1, SPHK2, TINF2, DPM1, MOCS3, ILRUN, TRAF4, PPFIA4, COX8A, GAPDHS, MYO1A, TEX44, SKIC8, ELP2,
HOMEZ, GZMK, KDM5B, LUZP1, BTAF1, PPP1R12C, SMIM29, MAP3K13, OR5T2, GTPBP10, PAX6, KDELR2, IKBKB, GTSF1L, OR2AP1, CEP95, DDX5, UTS2, NR4A3, LRRC57, HAUS2, RPS6KA3, CH25H, TRIM2, PPP1R2B,
TSPYL1, ACSL4, MKKS, FTL, GABARAPL1, DPH3, ETNK2, C1S, SPDYE21, TAS2R1, FAM53C, CENPP, GMNN, CDHR5, KPNA2, H2BC26, TRIM40, CCNQ, APOC1, NME7, DNAI3, PRMT9, ATG7, ARL4D, PLEKHA4,
PPP1R15A, WNT10A, SDR16C5, OR9I1, SPATA31H1, PPT1, C1QTNF5, BNIP3L, GATC, PCDHB15, FRMPD2, WFDC3, APH1A, GNA13, CYCS, PROCA1, CCDC33, TRO, ACTR3B, SPATA45, WSB1, MRPL40, TCHHL1, PINX1, ZNF212,
ERLIN2, SERPINB12, CYP2J2, PHYKPL, NOP58, CIP2A, DZIP3, NRL, OR52E5, LRRTM4, CACNA2D4, PLXNA2, BCL2A1, PPP2R5B, TRMO, TAS2R40, KRTAP13-3, RALGAPB, MRPL38, MLLT10, NTMT2, MYOZ2, EIF3D, RGS9BP, AMTN,
CMKLR2, ARMCX5, GPRASP1, NDUFB5, NXF2, TERF2, RTF1, PCDHAC2, MED10, AADACL4, FTMT, RAB11FIP3, SERINC3, TSPAN3, TNP1, TEF, ESM1, STYX, AMMECR1L, ZMAT4, ALPK1, PNOC, CIC, TBC1D22A, CCNH,
SLC35F5, GRIPAP1, BLOC1S6, SPATC1L, TEX101, ZMYND15, MRE11, PLEKHM1, TESC, CDH26, CALCA, SYBU, OTOA, TGFBRAP1, SNRPB2, LELP1, OR4D5, BCO1, CENPK, SLC25A3, PLOD3, SMPDL3A, EFCAB13, PLD3, CRADD,
SF1, TTR, OR6C3, OR8D2, SLC25A15, DCAF10, DLEC1, STK32C, OR4D2, TRIM44, TP53TG5, TSR2, RNFT2, SPRING1, TPPP2, PTCH2, KIAA0319L, NCDN, C3, C1QTNF7, OR7G1, NAALAD2, SGK3, APOBR, SARAF,
DLK1, ASB2, C5, DPEP2NB, TGIF2LY, CRX, RBSN, LYZL6, MICOS10, EXOC1L, CLBA1, BBS5, OR52A5, TRAPPC2, GAPDH, COQ10B, NPPB, TM4SF4, OR2L13, GNG7, DAPL1, CNOT9, EIF4A1, MVP, CDKAL1,
PPM1A, DOK7, CHCHD6, CBR1, MED27, COX7A2L, ENKUR, THNSL1, ACOT6, OGDHL, RUNX2, OR5M1, MCM7, MAL2, PLA2G6, ADCK5, SIVA1, NABP1, GADL1, DNAJA4, GPR119, MIA3, RHOD, RASEF, NANOS1,
MSTN, ADAM28, RNF32, CDCA2, ARF4, LYVE1, GARIN4, IL9R, SRSF1, OR52N1, KRTAP4-1, OR2AK2, TAS2R39, SLC3A2, PRAF2, PSMA1, MAGEB6, TRIM45, GALNT17, RETREG2, CNPPD1, SPTBN4, OR51I1, UBE4A, RRP1B,
UBQLNL, CLN5, ATXN3, PRSS51, FAHD1, GNE, FYN, ECI2, LOXL3, CSPG5, ACOX3, UGT1A7, LAIR1, ADRM1, DHX40, MIPEP, UBQLN3, MTHFD1L, TET3, FHIP1B, SREK1IP1, PRC1, FLCN, SMOC2, ANAPC1,
KIF11, VCPKMT, OR5T3, COLQ, MAGEC3, MNAT1, PNMA1, NUTM1, MYOCD, TBX22, SF3B5, IL13, KLF9, FNBP4, PIGL, NCOR1, SPICE1, BARHL1, COX5B, RPS13, JPT2, OR10P1, SNRNP27, BBOF1, ENTPD5,
NLRP9, PSME3, PCDHB14, CXCL10, WASF3, USP39, CDCP2, LRIG3, UGT1A6, ZNF341, ZCCHC4, SMIM31, SLCO1A2, CES2, OR51V1, NYAP2, RAD51B, ALDH1A1, INTU, TPR, ODR4, CHORDC1, PRAM1, CELF3, SLC13A4,
ALKBH1, SLIRP, DAND5, CD8A, OR5AC2, TAF7L, ENTPD8, OR2T8, CSRP3, ACTG1, DNTT, HDAC9, SLC38A1, ARHGAP6, GCG, SLC10A5, IGSF11, DNAH8, SEPHS2, ICAM2, DCUN1D4, KIF4B, TMEM170A, SORBS1, OR3A1,
NDUFS8, VAMP5, PMFBP1, ERLEC1, PLN, FAM32A, COPS2, OR1A2, DSG2, MTFP1, C5AR2, PIGO, ZC3H6, RPL34, TNFRSF13C, PSME2, CTR9, SLC6A2, NPL, MUSK, ZBP1, GNPTAB, DRAM1, USF1, MFN1,
BUB3, ACOX2, OR2T6, DYDC2, RPS14, OR10G9, LDLR, FABP9, GSDMC, OR2AT4, GPR61, ADRA1A, DQX1, ZNF345, LIPC, ELMOD3, RETSAT, MUC13, MXRA8, EML2, NT5C3A, PWWP3A, IL33, MPZ, DCK,
CD209, KLB, CARS2, PAIP2, ATXN7, SLC37A1, SOCS4, KIF13B, SDR39U1, RAB9B, CCDC192, NKX6-3, RNF148, FMO4, TAS2R13, OR10AG1, RIPK2, CCL8, STX6, COQ3, PDE4C, ANAPC4, CSNK2A2IP, RD3, BLMH,
SELPLG, TES, OR10V1, ENAM, ASB11, GNG3, SAMSN1, PIK3C2G, AVPR1B, MAD2L1BP, PFDN2, NIT1, FGFR1, ERICH2, OR5M11, NIPSNAP3A, REG1B, BPIFA1, SOAT2, B4GAT1, SLFN12L, TAS2R42, TMEM45A, UTY, TEAD1,
ZNF593, SULT4A1, TMEM151A, CCIN, ZFAND2A, ZBTB38, CWF19L1, NBR1, BRCA1, PTPRS, CERS1, ELOVL5, S1PR2, PTGES, CREB5, BRCA2, XAB2, PET100, RBM18, UBN1, GLYR1, LTBP1, FOXD3, F12, CDC42,
GEMIN6, CALML5, ADAP1, MRI1, CTDNEP1, FKBPL, DUSP16, JOSD2, RHOJ, SLC6A4, PPP2R1A, CSNK1G2, RALGAPA1, KICS2, LEKR1, FBXO33, NUP214, TMC7, OXSR1, CALCB, ZFAND2B, AMN1, SLC1A7, CRLF2, CDADC1,
SKOR2, TRA2A, RCSD1, TBL3, CENPE, FABP4, CDK2AP2, DIAPH3, PPP2CA, POLG2, RPP38, MRPL13, ABHD11, TIPRL, NFX1, MED31, ILF3, ALG14, HLCS, HBS1L, CSRP2, DUSP13B, OR52W1, RAB43, ASB12,
MGP, RBM33, TIMP3, JUN, STS, H2AC25, TRIM17, SCAMP3, BACC1, ITIH1, BLM, PDE7A, POT1, GLOD4, MRM3, MLF1, UBE2H, DYNLT1, STXBP3, IFT57, SPMAP1, CHMP2A, FASTKD4, LETM2, KIAA0408,
ABITRAM, NAMPT, CHEK2, HSPA14, MSANTD7, CLASP2, AHI1, RIT2, ZSCAN20, CENPW, TYROBP, FAXC, GARIN5A, EMC10, CCDC196, ERVFRD-1, BANF2, ACKR4, CCL4L2, GJE1, TRNT1, CYLC2, PCSK2, RAP2A, MTX3,
TMEM33, ZNF605, IGF2R, ADAT1, KCTD11, GSG1, SLC25A36, RABGEF1, SLC38A9, CHD7, DDIT4L, GAD1, CPB1, USP48, XPNPEP1, INTS7, DTL, NT5C1B-RDH14, DCTN3, ATL3, MRPL49, SPAG6, GTF3C1, KATNIP, TMEM183A,
TECPR2, CINP, PNMA3, FSCN1, GK5, RFX1, CDRT4, ELAVL1, TMEM250, ESS2, MAPK1, ALG13, TRMT61A

Link: https://ncbi.nlm.nih.gov/gene/231991
